Curated Gene Ontology annotations of one organism
Evidence codes: EXP inferred from experiment

Golgi membrane (cellular component, GO:0000139)
- MDR1 (Multidrug resistance protein 1): located in, EXP PMID:15009885

endoplasmic reticulum membrane (cellular component, GO:0005789)
- MDR1: located in, EXP PMID:15009885

Organism: Leishmania enriettii
